Organism: Drosophila melanogaster
Source: Alliance of Genome Resources disease annotations
Evidence codes: IEA electronic annotation

Associated genes (1):
- mfr (misfire): implicated via orthology, IEA based on DYSF (Hsa)

Disease: Miyoshi muscular dystrophy 1
A Miyoshi muscular dystrophy that has material basis in mutation in the DYSF gene on chromosome 2p13.
Identifier: DOID:0070199
Synonyms: Miyoshi myopathy 1; MMD1
Parent terms: is a autosomal recessive disease; is a Miyoshi muscular dystrophy
